Gene set: nucleoplasm
Species: Homo sapiens
Database: Harmonizome dataset GO Cellular Component Annotations 2015
Description: That part of the nuclear content other than the chromosomes or the nucleolus. (Gene Ontology, GO_0005654)
Link: http://amigo.geneontology.org/amigo/term/GO:0005654
Set type: cellular component

Genes (2472):
A1CF, AAAS, AAGAB, ABCF1, ABCG1, ABCG2, ABL1, ABTB2, ACAT2, ACBD5, ACD, ACIN1, ACLY, ACOT7, ACOX1, ACSS2, ACTB, ACTL6A, ADAM12, ADAR, ADARB1, ADD1, ADD3, ADI1, ADIRF,
ADK, ADPRS, ADRM1, AEBP2, AEN, AFDN, AFF3, AFF4, AFTPH, AGL, AGO1, AGO2, AGTRAP, AHCTF1, AHR, AIP, AK6, AK9, AKAP17A, AKAP8, AKAP8L, AKIP1, AKIRIN1, AKR1B1, AKT1,
AKT1S1, AKT2, AKT3, ALAS1, ALDH1B1, ALDH3A1, ALDH6A1, ALKBH2, ALKBH3, ALKBH8, ALMS1, ALPK2, ALX1, ALYREF, ANAPC1, ANAPC10, ANAPC11, ANAPC2, ANAPC4, ANAPC5, ANAPC7, ANKRD1, ANKRD11, ANKRD12, ANKRD23,
ANKRD28, ANKS1A, ANLN, ANO2, ANP32A, ANXA11, ANXA13, AP3B2, AP3D1, AP5S1, AP5Z1, APC, APEX1, API5, APLF, APOBEC1, APRT, APTX, AQR, AR, ARFGEF1, ARGLU1, ARHGAP4, ARID1A, ARID1B,
ARID2, ARID3A, ARID3B, ARID4A, ARID4B, ARID5A, ARID5B, ARNT, ARPP19, ARRB1, ARVCF, ASF1A, ASF1B, ASH1L, ASH2L, ASPSCR1, ASXL2, ATAD2, ATF1, ATF2, ATF3, ATF4, ATF5, ATF6, ATF7,
ATF7IP, ATF7IP2, ATG14, ATG16L2, ATM, ATN1, ATP10D, ATP5PB, ATP5PD, ATP6V0A1, ATR, ATRIP, ATRX, ATXN1, ATXN2, ATXN3, ATXN7, AURKAIP1, AXIN2, BABAM1, BACH1, BAG6, BAHD1, BAIAP2, BAIAP2L1,
BANF1, BANP, BAP1, BARD1, BARHL2, BBX, BCAS2, BCL11A, BCL3, BCL9, BCL9L, BCLAF1, BCORL1, BDH1, BDP1, BHLHE40, BIRC3, BLMH, BLOC1S6, BLVRB, BLZF1, BMP2K, BNC2, BNIP3, BOD1L1,
BOP1, BPTF, BRCA1, BRCA2, BRCC3, BRD1, BRD4, BRD8, BRF1, BRF2, BRMS1, BRPF1, BRSK1, BSPRY, BTBD10, BTBD8, BTRC, BUB1, BUB3, BUD13, C16orf46, C19orf47, C1orf52, C1orf56, C2orf42,
C8orf44, C9orf72, C9orf78, CABIN1, CACTIN, CACYBP, CAD, CAMK2A, CAMK2B, CAMK2D, CAMK2G, CAMK4, CAND1, CAPG, CAPN14, CAPN7, CAPRIN2, CARD8, CARF, CARM1, CASP3, CASP6, CASP7, CASP8, CASZ1,
CAVIN1, CBFA2T3, CBLB, CBR3, CBX1, CBX2, CBX3, CBX4, CBX5, CBX6, CBX7, CBX8, CBY1, CC2D1B, CCAR1, CCAR2, CCDC106, CCDC174, CCDC181, CCDC51, CCDC62, CCDC86, CCDC91, CCNA1, CCNA2,
CCNB1, CCNB2, CCNB3, CCNC, CCND1, CCND2, CCNDBP1, CCNE1, CCNE2, CCNH, CCNL2, CCNO, CCNT1, CCNT2, CCT4, CD2BP2, CD79B, CDC14A, CDC14B, CDC16, CDC20, CDC23, CDC25A, CDC25B, CDC25C,
CDC26, CDC27, CDC34, CDC40, CDC45, CDC5L, CDC6, CDC7, CDC73, CDCA2, CDCA5, CDCA7, CDK1, CDK11A, CDK12, CDK13, CDK2, CDK4, CDK5R1, CDK6, CDK7, CDK8, CDK9, CDKL2, CDKL5,
CDKN1A, CDKN1B, CDKN2AIP, CDKN2B, CDT1, CDX2, CDYL, CEBPB, CEBPE, CEBPG, CELF1, CELSR1, CENPA, CENPC, CENPF, CENPH, CENPI, CENPK, CENPL, CENPM, CENPN, CENPO, CENPP, CENPQ, CENPT,
CENPU, CENPV, CENPW, CEP131, CEP152, CEP162, CEP164, CEP350, CEP57, CEP68, CEP70, CERT1, CFAP263, CFAP45, CFAP68, CGGBP1, CGRRF1, CHAF1B, CHAMP1, CHCHD1, CHD1L, CHD2, CHD3, CHD4, CHD6,
CHD7, CHD8, CHD9, CHEK1, CHEK2, CHML, CHMP2B, CHTF18, CHTOP, CHUK, CIAO2A, CIAO2B, CIAPIN1, CIB1, CIITA, CIRBP, CKS1B, CLINT1, CLK2, CLK3, CLN6, CLNS1A, CLOCK, CLP1, CLPX,
CLSPN, CMAS, CMPK1, CMPK2, CMTM2, CMTR1, CNOT1, CNOT12, CNP, COASY, COG3, COG5, COIL, COMMD1, COP1, COPE, COPRS, COPS3, COPS4, COPS5, COPS6, COPS7A, COPS7B, COPS8, CPLANE2,
CPSF1, CPSF2, CPSF3, CPSF4, CPSF6, CPSF7, CPT2, CRABP2, CRCP, CREB1, CREBBP, CRTC1, CRTC2, CRTC3, CSE1L, CSPP1, CSTA, CSTF1, CSTF2, CSTF3, CSTPP1, CTBP1, CTCF, CTDP1, CTDSP2,
CTH, CTNNB1, CTNNBIP1, CTNNBL1, CTSA, CUEDC2, CUL1, CUL2, CUL3, CUL4B, CUL7, CUTC, CWC15, CWC22, CXADR, CXXC1, CXXC5, CYB5R5, CYLD, CYTIP, DACH1, DACT1, DAG1, DAP3, DARS2,
DAZAP1, DBF4, DBF4B, DCAF11, DCAF6, DCAF7, DCP2, DCPS, DDB1, DDB2, DDI2, DDIT3, DDX1, DDX11, DDX17, DDX20, DDX21, DDX23, DDX39B, DDX42, DDX5, DEAF1, DECR1, DEDD2, DENND4B,
DEPDC1, DFFA, DFFB, DGCR8, DGKI, DGKZ, DHFR, DHODH, DHX15, DHX16, DHX33, DHX38, DHX8, DHX9, DIS3, DKC1, DLD, DMAP1, DMP1, DMTF1, DNA2, DNAJB1, DNAJB4, DNAJB6, DNAJC14,
DNAJC7, DNAJC8, DNMT1, DNMT3A, DNMT3B, DNPEP, DNPH1, DNTT, DNTTIP1, DOCK1, DPF2, DPH3, DPP3, DPP8, DPPA2, DPY30, DROSHA, DSCC1, DTL, DTX2, DTX3L, DUSP10, DUSP16, DUSP18, DUSP3,
DUSP4, DUSP6, DUSP7, DUT, DXO, DYRK1A, DYRK2, DZIP1, E2F1, E2F2, E2F3, E2F4, E2F5, E4F1, EAF1, EAPP, ECD, ECI2, ECSIT, EDC4, EED, EFCAB13, EFTUD2, EGLN2, EGLN3,
EGR1, EHF, EHMT1, EHMT2, EID1, EID2, EIF1AD, EIF2D, EIF3B, EIF3E, EIF4A3, EIF4EBP1, EIF6, ELAC2, ELAVL1, ELF1, ELF2, ELF4, ELK1, ELK3, ELK4, ELL, ELL2, ELL3, ELMOD1,
ELOA, ELOB, ELOC, ELP4, EMSY, ENC1, ENG, ENSA, EP300, EP400, EPAS1, EPB41L2, EPC1, EPHA6, EPN2, ERBB4, ERBIN, ERCC1, ERCC2, ERCC3, ERCC4, ERCC5, ERCC6, ERCC6L, ERCC8,
ERF, ESCO1, ESCO2, ESD, ESF1, ESR1, ESR2, ESRP2, ESRRA, ESRRB, ESRRG, ETHE1, ETNK1, ETS1, ETS2, ETV7, EVX2, EWSR1, EXO1, EXO5, EXOSC1, EXOSC10, EXOSC9, EYA3, EZH1,
EZH2, FAAP100, FAAP20, FAAP24, FABP1, FABP5, FAHD1, FAM110C, FAM131B, FAM193B, FAM20B, FAM222B, FAM32A, FAM50A, FAM76B, FAM9B, FAN1, FANCA, FANCB, FANCC, FANCD2, FANCE, FANCF, FANCG, FANCI,
FANCL, FANCM, FANK1, FBXL14, FBXL3, FBXL4, FBXO3, FBXO34, FBXO5, FBXW7, FDPS, FEM1B, FEN1, FERMT2, FGF1, FGFR2, FGFR4, FHL2, FIBP, FIP1L1, FKBP4, FKBP5, FLII, FLYWCH1, FMR1,
FNBP4, FNDC1, FNIP2, FOS, FOSL1, FOSL2, FOXC1, FOXD3, FOXH1, FOXK1, FOXK2, FOXM1, FOXN2, FOXO1, FOXO3, FOXO4, FOXP1, FSTL3, FUBP1, FUS, FYRD1, FYTTD1, FZR1, GABPA, GABPB1,
GARIN2, GARS1, GATA1, GATA2, GATA3, GATA4, GATA5, GATA6, GATAD1, GATAD2A, GATAD2B, GCAT, GCC2, GCFC2, GCH1, GCK, GCKR, GEMIN2, GEMIN4, GEMIN5, GEMIN6, GEMIN7, GEMIN8, GGA1, GID8,
GIMAP8, GINS1, GINS2, GINS3, GINS4, GIT2, GLI1, GLI2, GLI3, GLIS3, GLRX2, GLYR1, GMEB1, GMEB2, GMNN, GNAI2, GNL3, GNL3L, GOLGA3, GOLGA4, GOLIM4, GOLPH3, GORAB, GPI, GPKOW,
GPS2, GPSM1, GRAP2, GRB2, GRHL1, GRK5, GSK3B, GTF2A1, GTF2A2, GTF2B, GTF2E1, GTF2E2, GTF2F1, GTF2F2, GTF2H1, GTF2H3, GTF2H4, GTF2I, GTF2IRD1, GTF3A, GTF3C1, GTF3C2, GTF3C3, GTF3C4, GTF3C5,
GTF3C6, GZF1, H1-0, H2AX, H2BC1, H2BC11, H2BC12, H2BC13, H2BC14, H2BC15, H2BC17, H2BC18, H2BC21, H2BC26, H2BC3, H2BC5, H2BC9, H2BW2, H3-4, HABP4, HADH, HAND1, HAT1, HAUS2, HAUS6,
HBP1, HCFC1, HCFC1R1, HCFC2, HDAC1, HDAC10, HDAC2, HDAC3, HDAC4, HDAC5, HDAC6, HDAC7, HDAC8, HDAC9, HDGF, HDGFL2, HDGFL3, HELQ, HELZ2, HEMGN, HES1, HES5, HEXIM1, HEXIM2, HEY1,
HEY2, HEYL, HIC1, HIC2, HIF1A, HIF1AN, HIF3A, HINFP, HIRA, HIRIP3, HIVEP1, HIVEP2, HJURP, HLTF, HMBOX1, HMG20B, HMGA1, HMGA2, HMGB1, HMGB2, HMGCS1, HMGN3, HMGN5, HNF1A, HNF1B,
HNF4A, HNF4G, HNMT, HNRNPA0, HNRNPA1, HNRNPA2B1, HNRNPA3, HNRNPAB, HNRNPC, HNRNPD, HNRNPDL, HNRNPF, HNRNPH1, HNRNPH2, HNRNPH3, HNRNPK, HNRNPL, HNRNPM, HNRNPR, HNRNPU, HNRNPUL1, HOMER2, HOXA13, HOXA2, HOXA3,
HOXA9, HOXB13, HOXB7, HOXB9, HOXC10, HOXC11, HOXC5, HOXC6, HOXC8, HOXD11, HOXD3, HPSE, HRH1, HS6ST2, HSBP1, HSD17B1, HSF1, HSF4, HSP90AA1, HSP90AB1, HSPA1L, HSPA8, HSPB8, HSPH1, HTATSF1,
HTT, HUS1, HUWE1, IARS1, IBTK, ID1, ID2, ID3, IDE, IDH3G, IFI16, IFT38, IGFALS, IK, IKBKE, IL15, IL17RD, IL37, ILF2, ILF3, ILK, IMPDH1, INA, ING2, ING3,
ING4, ING5, INIP, INO80B, INO80E, INSM1, INTS6, INTS9, IP6K1, IP6K2, IPMK, IPO5, IPO7, IPO8, IPPK, IQCB1, IQGAP1, IRF1, IRF2, IRF2BP1, IRF2BP2, IRF2BPL, IRF3, IRF4, IRF7,
IRF8, IRF9, ISG20, ISG20L2, ISL1, ITFG2, ITGB3BP, ITPR3, ITPRID2, IVD, IVNS1ABP, IWS1, JADE1, JADE2, JAK2, JARID2, JDP2, JMJD1C, JMJD6, JMY, JUN, JUNB, JUND, KANSL1, KANSL2,
KANSL3, KAT2A, KAT2B, KAT5, KAT6A, KAT6B, KAT7, KAT8, KATNA1, KATNIP, KCNH1, KCTD10, KCTD13, KDM1A, KDM1B, KDM2A, KDM2B, KDM3A, KDM3B, KDM4A, KDM4B, KDM4C, KDM4D, KDM5A, KDM5B,
KDM5C, KDM5D, KDM6A, KDM6B, KDM7A, KEAP1, KHDRBS1, KHDRBS3, KHSRP, KIDINS220, KIF18B, KIF20A, KIF20B, KIF22, KIF23, KIF4A, KIF4B, KLF4, KLF5, KLF9, KLHL7, KLHL8, KLK6, KMT2A, KMT2B,
KMT2C, KMT2D, KMT2E, KMT5A, KMT5C, KNL1, KPNA1, KPNA2, KPNA3, KPNA4, KPNA5, KPNA7, KPNB1, KRT8, KYAT1, KYNU, L3MBTL1, LAP3, LARP1, LARP7, LAS1L, LEF1, LEO1, LGR6, LHPP,
LIG1, LIG3, LIG4, LIMK1, LIN28B, LIN37, LIN52, LIN54, LIN9, LITAF, LLGL2, LMNA, LMNB1, LORICRIN, LOXL2, LPIN1, LRGUK, LRPPRC, LRRCC1, LSM10, LSM11, LSM2, LTA4H, LTV1, LUC7L3,
LYRM1, MACROH2A1, MACROH2A2, MAD2L2, MAEA, MAF1, MAFF, MAFG, MAFK, MAGEA11, MAGI1, MAGOH, MAML1, MAML2, MAML3, MAP2K3, MAP2K6, MAP3K2, MAP3K7, MAP7D3, MAPK1, MAPK10, MAPK11, MAPK12, MAPK14,
MAPK3, MAPK7, MAPK8, MAPK9, MAPKAP1, MAPKAPK2, MAPKAPK3, MAPKAPK5, MAS1L, MASTL, MATR3, MAU2, MAX, MAZ, MBD2, MBD3, MBD3L1, MBD4, MBD6, MBNL1, MCC, MCL1, MCM10, MCM2, MCM3,
MCM3AP, MCM4, MCM5, MCM6, MCM7, MCM8, MCMBP, MCPH1, MCRS1, MDC1, MDFIC, MDH2, MDM2, MDM4, MEAF6, MECOM, MECP2, MED1, MED10, MED12, MED13, MED14, MED15, MED16, MED17,
MED20, MED23, MED24, MED25, MED26, MED27, MED29, MED30, MED31, MED4, MED6, MED7, MED8, MEF2A, MEF2C, MEF2D, MEN1, METTL1, METTL14, METTL17, METTL3, MEX3B, MFSD8, MGA, MGLL,
MGMT, MICAL3, MIDEAS, MIEN1, MIER1, MIF, MINDY1, MINDY2, MINDY3, MIOS, MIS18A, MIS18BP1, MKNK2, MLF1, MLH1, MLLT1, MLLT10, MLST8, MLXIPL, MMS19, MMS22L, MNAT1, MNT, MORC2, MORC3,
MORC4, MORF4L1, MORF4L2, MPG, MPHOSPH8, MPLKIP, MPP4, MPPE1, MRE11, MRFAP1, MRGBP, MRPL1, MRPL10, MRPL28, MRPL46, MRPS18B, MRPS26, MRTFA, MRTO4, MSH2, MSH3, MSH6, MSL1, MSL2, MSL3,
MSRA, MSX1, MTA1, MTA2, MTA3, MTF1, MTF2, MTIF2, MTMR3, MTOR, MTREX, MTRR, MUL1, MUTYH, MVB12A, MYBL2, MYC, MYEF2, MYF5, MYF6, MYH6, MYH7, MYO16, MYO18B, MYO1C,
MYO6, MYOD1, MYOG, MYSM1, MYT1, NAA25, NAA38, NABP1, NABP2, NACC1, NAIF1, NANOG, NAPRT, NASP, NAV2, NAXE, NBN, NCAPD2, NCAPD3, NCAPG2, NCAPH2, NCBP1, NCBP2, NCOA1, NCOA2,
NCOA3, NCOA5, NCOA6, NCOR1, NCOR2, NDRG2, NDUFA13, NDUFB4, NDUFB5, NDUFB6, NDUFS2, NDUFV3, NECAB1, NEDD1, NEDD4L, NEIL1, NEK11, NEK7, NELFA, NELFB, NELFCD, NELFE, NENF, NEUROD1, NFATC1,
NFATC2, NFATC3, NFE2, NFE2L2, NFIA, NFIB, NFIC, NFKB1, NFKB2, NFKBIL1, NFRKB, NFS1, NFU1, NFX1, NFYA, NFYB, NFYC, NGFR, NHP2, NIBAN2, NIFK, NIPBL, NKAP, NKX2-1, NKX2-2,
NKX6-1, NLK, NMD3, NMI, NMNAT1, NOC2L, NOCT, NOL4L, NOLC1, NONO, NOP56, NOSIP, NOTCH1, NOTCH2, NOTCH3, NOTCH4, NPAP1, NPAS3, NPAT, NPM1, NQO2, NR0B1, NR0B2, NR1D1, NR1D2,
NR1H2, NR1H3, NR1H4, NR1I2, NR1I3, NR2C1, NR2C2, NR2C2AP, NR2E1, NR2E3, NR2F1, NR2F6, NR3C1, NR3C2, NR4A1, NR4A2, NR4A3, NR5A1, NR5A2, NR6A1, NRBF2, NRBP1, NRF1, NRIP1, NRM,
NSD1, NSD2, NSD3, NSFL1C, NSMCE1, NSMCE4A, NSMF, NTHL1, NTMT1, NUCLEOLIN, NUDC, NUDCD1, NUDT16, NUDT21, NUDT22, NUFIP1, NUMA1, NUP107, NUP153, NUP205, NUP214, NUP35, NUP37, NUP42, NUP50,
NUP54, NUP88, NUP98, NXF1, NXF3, OAS3, ODAD2, OGG1, OGT, OIP5, OLR1, ONECUT2, OPA1, OPTN, ORC1, ORC2, ORC3, ORC4, ORC5, ORC6, OSBP, OSBPL1A, PA2G4, PABPN1, PACSIN2,
PACSIN3, PAK1IP1, PAK2, PALB2, PALM, PALS1, PAPOLA, PAPOLG, PARG, PARP1, PARP10, PARP2, PARPBP, PASD1, PATZ1, PAX4, PAX6, PAX8, PBX1, PCBD1, PCBP1, PCBP2, PCF11, PCGF1, PCGF2,
PCGF3, PCIF1, PCNA, PCNP, PDCD4, PDHB, PDIK1L, PDK2, PDPK1, PDS5A, PDS5B, PDXK, PEAK1, PEG3, PELP1, PER2, PES1, PEX19, PEX3, PFDN2, PFKFB3, PGR, PHACTR3, PHAX, PHB1,
PHC1, PHC2, PHC3, PHF1, PHF12, PHF13, PHF19, PHF2, PHF20, PHF21A, PHF5A, PHF6, PHF7, PHF8, PHLDA1, PIAS1, PIAS4, PID1, PIN1, PINX1, PIP4K2B, PIP5K1A, PITPNC1, PITX2, PKMYT1,
PKN2, PKP1, PKP2, PLA2G4C, PLAGL1, PLCB3, PLEKHA1, PLK1, PLRG1, PM20D2, PML, PMS2, PNISR, PNKP, PNN, PNPO, POGZ, POLA1, POLA2, POLB, POLD1, POLD2, POLD3, POLD4, POLDIP3,
POLE, POLE2, POLH, POLI, POLK, POLM, POLN, POLQ, POLR1A, POLR1B, POLR1C, POLR1D, POLR1E, POLR1F, POLR1G, POLR1H, POLR2A, POLR2B, POLR2C, POLR2D, POLR2E, POLR2F, POLR2G, POLR2H, POLR2I,
POLR2J, POLR2K, POLR2L, POLR3A, POLR3B, POLR3C, POLR3D, POLR3F, POLR3G, POLR3GL, POLR3H, POLR3K, POMP, POT1, POU1F1, POU2F1, POU2F3, POU4F3, POU5F1, POU6F1, PPARA, PPARD, PPARG, PPARGC1A, PPARGC1B,
PPHLN1, PPID, PPIG, PPIL2, PPIP5K1, PPM1A, PPM1G, PPP1CA, PPP1CB, PPP1R10, PPP1R12A, PPP1R12B, PPP1R13B, PPP1R26, PPP1R8, PPP1R9B, PPP2R2A, PPP2R5D, PPP3CA, PPP3CB, PPP3R1, PPP4C, PPP4R2, PPP4R3B, PPP5C,
PPP6R3, PPRC1, PPWD1, PQBP1, PRC1, PRCC, PRDM14, PRDM8, PRDM9, PRELID1, PRIM1, PRIM2, PRKAA1, PRKAA2, PRKAB2, PRKACB, PRKAG2, PRKCA, PRKCB, PRKCD, PRKD2, PRKD3, PRKDC, PRKRA, PRM1,
PRM2, PRMT1, PRMT2, PRMT5, PRMT6, PRMT7, PRP4K, PRPF19, PRPF3, PRPF4, PRPF40A, PRPF6, PRPF8, PSAP, PSIP1, PSMA1, PSMA2, PSMA3, PSMA4, PSMA5, PSMA6, PSMA7, PSMB1, PSMB10, PSMB2,
PSMB3, PSMB4, PSMB5, PSMB6, PSMB7, PSMB8, PSMB9, PSMC1, PSMC2, PSMC3, PSMC4, PSMC5, PSMC6, PSMD1, PSMD10, PSMD11, PSMD12, PSMD13, PSMD14, PSMD2, PSMD3, PSMD4, PSMD5, PSMD6, PSMD7,
PSMD8, PSMD9, PSME1, PSME2, PSME3, PSMF1, PSPC1, PSRC1, PTAFR, PTBP1, PTEN, PTGES3, PTHLH, PTK2B, PTK6, PTMA, PTPA, PTPDC1, PTPN14, PTPN2, PTPN23, PTPRJ, PUF60, PURB, PWWP2B,
PXN, PYGO1, PYGO2, PYM1, QRICH1, RAB11FIP2, RAB11FIP3, RAB8A, RACGAP1, RAD1, RAD17, RAD21, RAD23A, RAD23B, RAD50, RAD51, RAD51B, RAD51C, RAD52, RAD54L, RAD9A, RAD9B, RAI1, RAI14, RAN,
RANBP3, RANGRF, RARA, RARB, RARG, RARS1, RB1, RBBP4, RBBP5, RBBP6, RBBP7, RBBP8, RBBP9, RBFOX2, RBL1, RBL2, RBM10, RBM11, RBM12, RBM15, RBM15B, RBM17, RBM19, RBM22, RBM25,
RBM27, RBM38, RBM39, RBM4, RBM45, RBM48, RBM5, RBM7, RBM8A, RBMX, RBPJ, RBPMS, RBX1, RC3H2, RCC1, RCHY1, RCOR1, RECQL, RECQL5, REL, RELA, RELB, REPIN1, REST, REV1,
REV3L, REXO1, RFC1, RFC2, RFC3, RFC4, RFC5, RFX1, RFXANK, RGN, RGS3, RHBDD2, RHPN2, RILPL1, RING1, RIOX1, RITA1, RLIM, RMI1, RNASEH2B, RNF111, RNF130, RNF168, RNF169, RNF187,
RNF2, RNF20, RNF208, RNF216, RNF38, RNF40, RNF7, RNGTT, RNMT, RNPC3, RNPS1, RO60, RORA, RORC, RP9, RPA1, RPA2, RPA3, RPA4, RPL3, RPP25, RPS15, RPS19BP1, RPS2, RPS27A,
RPS6KA1, RPS6KA2, RPS6KA3, RPS6KA4, RPS6KA5, RPS6KA6, RPS6KB1, RPS6KB2, RPTOR, RRAGC, RREB1, RRM1, RRM2, RRM2B, RRN3, RRP8, RSF1, RSPH4A, RTCA, RTRAF, RUNX1, RUNX1T1, RUNX2, RUVBL1, RUVBL2,
RXRA, RXRB, RXRG, RYBP, S100A11, S100A14, SAE1, SAFB, SAFB2, SAGE1, SALL4, SAMHD1, SAP130, SAP18, SAP30, SAP30BP, SAP30L, SARNP, SART1, SART3, SATB1, SATB2, SBDS, SCAF11, SCAF4,
SCAF8, SCAMP2, SCAPER, SCMH1, SCO2, SCP2, SCRIB, SECISBP2, SEL1L3, SELENOM, SELP, SENP1, SENP2, SENP5, SENP6, SEPTIN2, SERAC1, SERPINB13, SET, SETD1A, SETD1B, SETD2, SETD6, SETD7, SETDB1,
SETDB2, SETX, SF1, SF3A1, SF3A2, SF3A3, SF3B1, SF3B2, SF3B3, SF3B4, SF3B5, SF3B6, SFMBT1, SFMBT2, SFPQ, SGK1, SGO1, SGO2, SH3BGRL2, SH3D19, SH3GLB2, SH3RF2, SHARPIN, SHMT1, SHOC2,
SHOX2, SHQ1, SIAH2, SIM2, SIN3A, SIN3B, SIRT1, SIRT6, SIX1, SIX2, SIX5, SKAP2, SKI, SKIC2, SKIC3, SKIC8, SKIL, SKP1, SKP2, SLAIN2, SLBP, SLC25A22, SLC2A4RG, SLC39A7, SLC3A2,
SLC4A1AP, SLC9A1, SLFN11, SLTM, SLU7, SLX4, SMAD1, SMAD2, SMAD3, SMAD4, SMAD5, SMAD7, SMAD9, SMAGP, SMAP2, SMARCA2, SMARCA4, SMARCA5, SMARCAD1, SMARCAL1, SMARCB1, SMARCC1, SMARCC2, SMARCD3, SMARCE1,
SMC1A, SMC1B, SMC2, SMC3, SMC4, SMC5, SMC6, SMCR8, SMNDC1, SMTN, SMUG1, SMURF1, SMURF2, SMYD2, SMYD3, SNAP23, SNAPC1, SNAPC2, SNAPC3, SNAPC4, SNAPC5, SNCB, SNF8, SNIP1, SNRNP200,
SNRNP25, SNRNP40, SNRNP48, SNRNP70, SNRPA, SNRPA1, SNRPB, SNRPB2, SNRPC, SNRPD1, SNRPD2, SNRPD3, SNRPE, SNRPF, SNRPG, SNU13, SNW1, SNX27, SOD1, SON, SORBS1, SOX13, SOX2, SOX4, SOX6,
SOX9, SP1, SP100, SP140, SP2, SP3, SP4, SPAG1, SPAG17, SPAG5, SPATA13, SPATA24, SPEN, SPG21, SPIDR, SPOP, SPR, SPRED1, SPRED2, SPRTN, SQSTM1, SRA1, SRCAP, SREBF1, SREBF2,
SREK1, SRI, SRP19, SRPK1, SRPK2, SRRM1, SRRM2, SRRT, SRSF1, SRSF10, SRSF11, SRSF12, SRSF2, SRSF3, SRSF4, SRSF5, SRSF6, SRSF7, SRSF9, SSH1, SSRP1, STAG1, STAG2, STAM2, STAMBP,
STARD9, STAT1, STAT2, STAT3, STAT4, STAT5A, STAT5B, STAT6, STK24, STK26, STK4, STK40, STN1, STOX1, STRA13, STRADA, STRAP, STRN3, STUB1, STX5, STXBP1, STXBP4, SUDS3, SUFU, SUGP1,
SUGP2, SUMO1, SUMO2, SUMO3, SUPT16H, SUPT3H, SUPT4H1, SUPT5H, SURF6, SUV39H1, SUV39H2, SUZ12, SYAP1, SYBU, SYCP2L, SYMPK, SYNCRIP, SYNE1, SYNE2, SYTL2, SYTL4, SYVN1, TAB1, TAB3, TACC2,
TACO1, TADA1, TADA3, TAF1, TAF10, TAF11, TAF12, TAF13, TAF15, TAF1A, TAF1B, TAF1C, TAF1D, TAF1L, TAF2, TAF3, TAF4, TAF4B, TAF5, TAF5L, TAF6, TAF7, TAF8, TAF9, TAF9B,
TARBP2, TARDBP, TASOR2, TATDN2, TBCB, TBL1X, TBL1XR1, TBP, TBX5, TCEA1, TCEA2, TCEAL1, TCF20, TCF3, TCF7, TCF7L1, TCF7L2, TDG, TDP2, TEAD1, TEAD2, TEAD3, TEAD4, TENT4A, TERF1,
TERF2, TERF2IP, TERT, TESC, TESK2, TFAP2A, TFDP1, TFDP2, TFE3, TFEC, TFPT, TGIF1, TGOLN2, TGS1, THAP11, THAP5, THNSL1, THOC1, THOC2, THOC3, THOC5, THOC6, THOC7, THRA, THRAP3,
THRB, THRSP, TIA1, TICRR, TIMM50, TIMMDC1, TINF2, TIPIN, TIRAP, TJAP1, TJP2, TJP3, TKT, TLE1, TLE2, TLE3, TLE4, TM2D1, TMEM70, TMEM94, TMUB1, TNFSF13, TNIK, TNIP2, TNNC1,
TNR, TNRC18, TNRC6A, TOE1, TOMM34, TOMM40, TONSL, TOP1, TOP2A, TOP2B, TOP3B, TOX2, TOX4, TP53, TP53BP1, TP63, TP73, TPP2, TPR, TPX2, TRAP1, TRERF1, TRIB3, TRIM21, TRIM22,
TRIM24, TRIM25, TRIM27, TRIM28, TRIM29, TRIM33, TRIM35, TRIM45, TRIM66, TRIM68, TRIM8, TRIP10, TRIP12, TRIP4, TRMT10C, TRPM4, TRPS1, TRRAP, TSEN2, TSEN34, TSFM, TSHZ3, TSPYL2, TTC3, TTC5,
TTF1, TTI2, TUBD1, TUBGCP2, TUBGCP5, TUT1, TXN, TXNDC2, TXNL4A, TXNRD1, TYMS, TYW1, U2AF2, U2SURP, UACA, UAP1, UBA2, UBA52, UBB, UBC, UBE2C, UBE2D1, UBE2D2, UBE2D3, UBE2E1,
UBE2I, UBE2O, UBE2T, UBE2Z, UBN1, UBN2, UBP1, UBQLN1, UBR2, UBR4, UBR5, UBTF, UBXN7, UCHL1, UCHL3, UFL1, UGDH, UHRF2, UNC45A, UNG, UPF1, UPF3A, UPF3B, UROD, USF1,
USF2, USP1, USP21, USP28, USP48, USP8, UTP20, UTRN, VCP, VDR, VEZF1, VEZT, VHL, VPS25, VPS37A, VPS54, VPS72, VRK1, VWA5A, WAC, WAPL, WASHC4, WBP11, WBP4, WDHD1,
WDR12, WDR13, WDR18, WDR19, WDR26, WDR27, WDR33, WDR4, WDR5, WDR62, WDR75, WDR77, WEE1, WEE2, WIPI2, WRAP53, WRN, WTAP, WWTR1, XAB2, XBP1, XIAP, XPA, XPC, XPO1,
XPO4, XPO5, XPO6, XPOT, XRCC1, XRCC4, XRCC5, XRCC6, YAF2, YAP1, YBEY, YBX1, YEATS4, YIPF3, YLPM1, YWHAZ, ZBED4, ZBED8, ZBTB1, ZBTB10, ZBTB11, ZBTB14, ZBTB17, ZBTB18, ZBTB20,
ZBTB25, ZBTB26, ZBTB32, ZBTB33, ZBTB34, ZBTB42, ZBTB48, ZBTB7B, ZC3H12A, ZC3H14, ZC3H18, ZCCHC8, ZCRB1, ZDHHC7, ZEB1, ZFHX3, ZFPM1, ZFPM2, ZFR, ZFTRAF1, ZHX1, ZHX2, ZHX3, ZIC1, ZIC3,
ZMAT5, ZMIZ1, ZMIZ2, ZMYM4, ZMYND11, ZNF12, ZNF143, ZNF148, ZNF174, ZNF175, ZNF202, ZNF217, ZNF22, ZNF224, ZNF24, ZNF256, ZNF260, ZNF263, ZNF274, ZNF281, ZNF318, ZNF326, ZNF346, ZNF350, ZNF367,
ZNF394, ZNF436, ZNF438, ZNF45, ZNF470, ZNF473, ZNF480, ZNF512, ZNF540, ZNF592, ZNF606, ZNF638, ZNF639, ZNF641, ZNF74, ZNF789, ZNF830, ZNF85, ZPR1, ZRANB1, ZRANB2, ZSCAN10
